facioscapulohumeral muscular dystrophy
Drosophila melanogaster, Alliance of Genome Resources disease annotations

An autosomal dominant degenerative muscle disease characterized by slowly progressive weakness of the muscles of the face, upper-arm, and shoulder girdle. The onset of symptoms usually occurs in the first or second decade of life. Affected individuals usually present with impairment of upper extremity elevation. This tends to be followed by facial weakness, primarily involving the orbicularis oris and orbicularis oculi muscles. (Neuromuscul Disord 1997;7(1):55-62; Adams et al., Principles of Neurology, 6th ed, p1420)

Identifier: DOID:11727
Synonyms: facioscapulohumeral atrophies; facioscapulohumeral atrophy; Facio-Scapulo-Humeral Dystrophy; facioscapulohumeral muscular dystrophies; Facioscapulohumeral Type Progressive Muscular Dystrophy; Facioscapuloperoneal Muscular Dystrophy
Parent terms: is a muscular dystrophy
Evidence codes: IEA electronic annotation

Associated genes (4):
- kug (kugelei): implicated via orthology, IEA based on Fat1 (Mmu)
- FRG1 (FSHD region gene 1): implicated via orthology, IEA based on frg-1 (Cel) | implicated, CEA (P{UAS-HA-FRG1}unspecified) PMID:26942723
- Ant2 (Adenine nucleotide translocase 2): marker via orthology, IEA based on SLC25A4 (Hsa) | implicated via orthology, IEA based on PET9 (Sce)
- sesB (stress-sensitive B): implicated via orthology, IEA based on PET9 (Sce) | marker via orthology, IEA based on SLC25A4 (Hsa)
